microRNA: gga-miR-6549-3p
Species: Gallus gallus
Database: miRDB v6.0
Method: targets predicted by MirTarget, scored from 50 to 100; a score above 80 is most likely real

Predicted targets, score 80 to 90 (106):
- PKD2 (polycystin 2, transient receptor potential cation channel)
- SLC1A3 (solute carrier family 1 member 3)
- SAXO2 (stabilizer of axonemal microtubules 2)
- UBE4B (ubiquitination factor E4B)
- ELMO3 (engulfment and cell motility 3)
- LOC430496 (protocadherin beta 11)
- TIAM2 (T-cell lymphoma invasion and metastasis 2)
- TMEM130 (transmembrane protein 130)
- KLHL5 (kelch like family member 5)
- OPTN (optineurin)
- CLCC1 (chloride channel CLIC like 1)
- CNEP1R1 (CTD nuclear envelope phosphatase 1 regulatory subunit 1)
- NMBR (neuromedin B receptor)
- UBR1 (ubiquitin protein ligase E3 component n-recognin 1)
- PTBP1 (polypyrimidine tract binding protein 1)
- DHX8 (DEAH-box helicase 8)
- PPTC7 (PTC7 protein phosphatase homolog)
- CDO1 (cysteine dioxygenase type 1)
- RAB14 (RAB14, member RAS oncogene family)
- RSPH3 (radial spoke 3 homolog)
- KRT75L4 (keratin, type II cytoskeletal 75-like 4)
- IRAG1 (inositol 1,4,5-triphosphate receptor associated 1)
- INPP4B (inositol polyphosphate-4-phosphatase type II B)
- KRT75L2 (KRT75L1 keratin, type II cytoskeletal 75-like 2)
- DMGDH (dimethylglycine dehydrogenase)
- ACER3 (alkaline ceramidase 3)
- GPBP1L1 (GC-rich promoter binding protein 1 like 1)
- SLC35G2 (solute carrier family 35 member G2)
- KPNA5 (karyopherin subunit alpha 5)
- GRIA1 (glutamate ionotropic receptor AMPA type subunit 1)
- ANAPC16 (anaphase promoting complex subunit 16)
- SMARCA5 (SWI/SNF related, matrix associated, actin dependent regulator of chromatin, subfamily a, member 5)
- NUDT4 (nudix hydrolase 4)
- PRKDC (protein kinase, DNA-activated, catalytic polypeptide)
- ANKRD50 (ankyrin repeat domain 50)
- NTRK2 (neurotrophic receptor tyrosine kinase 2)
- SMNDC1 (survival motor neuron domain containing 1)
- ARL3 (ADP ribosylation factor like GTPase 3)
- TSHZ3 (teashirt zinc finger homeobox 3)
- EIF4ENIF1 (eukaryotic translation initiation factor 4E nuclear import factor 1)
- TMEM271 (transmembrane protein 271)
- SDHD (succinate dehydrogenase complex subunit D)
- FBN2 (fibrillin 2)
- XKR6 (XK related 6)
- FANCF (Fanconi anemia, complementation group F)
- PMPCA (peptidase, mitochondrial processing alpha subunit)
- WDR41 (WD repeat domain 41)
- RPP40 (ribonuclease P/MRP subunit p40)
- NPEPPS (aminopeptidase puromycin sensitive)
- SCN2A (sodium voltage-gated channel alpha subunit 2)
- UBE2D3 (ubiquitin conjugating enzyme E2 D3)
- TMED10 (transmembrane p24 trafficking protein 10)
- ADCY9 (adenylate cyclase 9)
- SENP5 (SUMO1/sentrin specific peptidase 5)
- FAM234B (family with sequence similarity 234 member B)
- PICALML (phosphatidylinositol binding clathrin assembly protein like)
- LMAN1L (lectin, mannose binding 1 like)
- BFAR (bifunctional apoptosis regulator)
- KLHL18 (kelch like family member 18)
- PCF11 (PCF11 cleavage and polyadenylation factor subunit)
- KSR1 (kinase suppressor of ras 1)
- DDX11 (DEAD/H-box helicase 11)
- HBP1 (HMG-box transcription factor 1)
- GOLIM4 (golgi integral membrane protein 4)
- PHF24 (PHD finger protein 24)
- PPM1L (protein phosphatase, Mg2+/Mn2+ dependent 1L)
- SCN5A (sodium voltage-gated channel alpha subunit 5)
- CARMIL1 (capping protein regulator and myosin 1 linker 1)
- NPAS2 (neuronal PAS domain protein 2)
- SMARCD3 (SWI/SNF related, matrix associated, actin dependent regulator of chromatin, subfamily d, member 3)
- A1CF (APOBEC1 complementation factor)
- SATB1 (SATB homeobox 1)
- OLFM1 (olfactomedin 1)
- WDFY3 (WD repeat and FYVE domain containing 3)
- WDR89 (WD repeat domain 89)
- HAVCR (hepatitis A virus cellular receptor homolog)
- PLEKHD1 (pleckstrin homology and coiled-coil domain containing D1)
- ATP23 (ATP23 metallopeptidase and ATP synthase assembly factor homolog)
- RABGAP1L (RAB GTPase activating protein 1 like)
- HCRTR2 (hypocretin receptor 2)
- RFX6 (regulatory factor X6)
- LOC423967 (uncharacterized LOC423967)
- PPM1K (protein phosphatase, Mg2+/Mn2+ dependent 1K)
- NFAT5 (nuclear factor of activated T-cells 5)
- PRKAR2A (protein kinase cAMP-dependent type II regulatory subunit alpha)
- PLAGL2 (PLAG1 like zinc finger 2)
- PIK3C2A (phosphatidylinositol-4-phosphate 3-kinase catalytic subunit type 2 alpha)
- ARHGAP22 (Rho GTPase activating protein 22)
- MPPE1 (metallophosphoesterase 1)
- VCAN (versican)
- SLTM (SAFB like transcription modulator)
- RASA2 (RAS p21 protein activator 2)
- CRACDL (capping protein inhibiting regulator of actin dynamics like)
- FBXO4 (F-box protein 4)
- ZNF148 (zinc finger protein 148)
- SHISA9 (shisa family member 9)
- RAPGEF2 (Rap guanine nucleotide exchange factor 2)
- SCG5 (secretogranin V)
- RNF151 (ring finger protein 151)
- COG5 (component of oligomeric golgi complex 5)
- UPF3A (UPF3A regulator of nonsense mediated mRNA decay)
- KAT6A (lysine acetyltransferase 6A)
- RALGAPB (Ral GTPase activating protein non-catalytic beta subunit)
- DYNLT3 (dynein light chain Tctex-type 3)
- RECK (reversion inducing cysteine rich protein with kazal motifs)
- SEPTIN4 (septin 4)

Predicted targets, score 90 to 100 (30):
- LGR4 (leucine rich repeat containing G protein-coupled receptor 4)
- KCNQ5 (potassium voltage-gated channel subfamily Q member 5)
- ATRX (ATRX, chromatin remodeler)
- BTBD6 (BTB domain containing 6)
- GALNT16 (polypeptide N-acetylgalactosaminyltransferase 16)
- ATAD5 (ATPase family, AAA domain containing 5)
- EVA1A (eva-1 homolog A, regulator of programmed cell death)
- NEXMIF (neurite extension and migration factor)
- EZH2 (enhancer of zeste 2 polycomb repressive complex 2 subunit)
- RGS7BP (regulator of G-protein signaling 7 binding protein)
- SLC1A7 (solute carrier family 1 member 7)
- CSF1R (colony stimulating factor 1 receptor)
- GFOD1 (glucose-fructose oxidoreductase domain containing 1)
- MARCHF8 (membrane associated ring-CH-type finger 8)
- TMEM159 (transmembrane protein 159)
- LOC121106449 (dehydrogenase/reductase SDR family member 9-like)
- GALNT12 (polypeptide N-acetylgalactosaminyltransferase 12)
- EYA4 (EYA transcriptional coactivator and phosphatase 4)
- KCNA6 (potassium voltage-gated channel subfamily A member 6)
- CRCP (CGRP receptor component)
- SLC39A10 (solute carrier family 39 member 10)
- DAGLA (diacylglycerol lipase alpha)
- ACOX1 (acyl-CoA oxidase 1)
- CUL1 (cullin 1)
- FZD4 (frizzled class receptor 4)
- PACRG (PARK2 coregulated)
- GNS (glucosamine (N-acetyl)-6-sulfatase)
- JAKMIP2 (janus kinase and microtubule interacting protein 2)
- CDK6 (cyclin dependent kinase 6)
- ZDHHC15 (zinc finger DHHC-type containing 15)

Transcript models since retired from RefSeq, score 80 or more (153):
XM_004935676, XM_004935734, XM_004935737, XM_004935738, XM_004937318, XM_004939024, XM_004939026, XM_004939910, XM_004939911, XM_004941368, XM_004941372, XM_004941374, XM_004941408, XM_004942131, XM_004946521, XM_004946522, XM_004947452, XM_015275131, XM_015275676, XM_015275975, XM_015276189, XM_015277684, XM_015277784, XM_015277785, XM_015278173,
XM_015278174, XM_015278175, XM_015278176, XM_015278177, XM_015278178, XM_015278179, XM_015278324, XM_015278705, XM_015278903, XM_015278910, XM_015279848, XM_015279877, XM_015280086, XM_015280584, XM_015280586, XM_015280885, XM_015281036, XM_015281037, XM_015281038, XM_015281041, XM_015281090, XM_015281092, XM_015282141, XM_015282271, XM_015282478,
XM_015282688, XM_015282881, XM_015282882, XM_015282883, XM_015282884, XM_015282885, XM_015282886, XM_015282887, XM_015282888, XM_015282889, XM_015282890, XM_015282891, XM_015282892, XM_015283320, XM_015283324, XM_015283334, XM_015284016, XM_015284022, XM_015284023, XM_015284024, XM_015284025, XM_015284027, XM_015284028, XM_015284029, XM_015284030,
XM_015284031, XM_015284032, XM_015284033, XM_015284034, XM_015284035, XM_015284037, XM_015284038, XM_015284039, XM_015284040, XM_015284041, XM_015284042, XM_015284043, XM_015284075, XM_015284076, XM_015284077, XM_015284328, XM_015284329, XM_015284330, XM_015284332, XM_015284333, XM_015285157, XM_015285158, XM_015285159, XM_015285667, XM_015286439,
XM_015286440, XM_015286443, XM_015286444, XM_015286447, XM_015286448, XM_015286449, XM_015286451, XM_015286452, XM_015286453, XM_015286454, XM_015286456, XM_015286457, XM_015286630, XM_015287498, XM_015287588, XM_015288379, XM_015288380, XM_015288381, XM_015288382, XM_015288384, XM_015288435, XM_015288436, XM_015288438, XM_015289010, XM_015289564,
XM_015289631, XM_015289633, XM_015289634, XM_015289635, XM_015289967, XM_015290300, XM_015290301, XM_015290302, XM_015292089, XM_015292491, XM_015292584, XM_015292585, XM_015292586, XM_015292588, XM_015293756, XM_015294047, XM_015294575, XM_015294576, XM_015296458, XM_015297586, XM_015297811, XM_015298125, XM_015298668, XM_015298669, XM_413733,
XM_418290, XM_419735, XM_421181
